Set: GABA receptor activity (GO:0016917)
Species: Caenorhabditis elegans
Database: WormEnrichr library GO Molecular Function GeneRIF
Set type: genes linked to the term through PubMed papers that mention both

Genes (10):
abts-1, cup-4, dnj-17, gar-2, gbb-1, kcc-2, kin-1, lgc-35, madd-4, vav-1
